GO0061045 negative regulation of wound healing
Homo sapiens, miEAA, miRWalk GO mature

microRNAs (23):
- hsa-miR-193b-3p
- hsa-miR-140-5p
- hsa-miR-204-5p
- hsa-miR-192-5p
- hsa-miR-124-3p
- hsa-miR-200a-3p
- hsa-miR-145-5p
- hsa-miR-92a-3p
- hsa-miR-32-5p
- hsa-miR-186-5p
- hsa-miR-138-5p
- hsa-miR-17-5p
- hsa-miR-103a-3p
- hsa-miR-503-5p
- hsa-miR-335-5p
- hsa-miR-143-3p
- hsa-miR-155-5p
- hsa-miR-30c-5p
- hsa-miR-215-5p
- hsa-miR-301a-3p
- hsa-miR-18a-5p
- hsa-miR-16-5p
- hsa-miR-99a-5p
